# Tissue expression cluster 59: Lymphoid tissue & Bone marrow - Cell proliferation

Organism: Homo sapiens
Source: Human Protein Atlas

Genes (211):
ASPM, CEP78, RMI2, HMHB1, CENPQ, PLK1, NUSAP1, KIF18A, SSTR3, KIF22, KIF20A, ESCO2, CCDC18, CKAP2L, TOP2A, POLQ, POLA2, NDC80, WDHD1, CNOT9, CDCA2, ARHGAP11A, CHEK2, CHEK1, RPA3,
CENPK, ZBTB35, GTSE1, NUF2, CCNF, TIMELESS, CCL1, MKI67, PPP2CA, RAD54L, CCNB2, TRIM59, CEP76, GMEB1, KIFC1, C21orf91, RFC3, TTK, ZNF726, MIS18A, TYMS, MCPH1, CENPO, LIN54, TTC7A,
H2AZ1, ORC6, FEN1, TMPO, SPC25, NUDT21, SUZ12, ERCC6L, FANCI, TICRR, NCAPG2, C5orf34, CKS1B, NCAPH, ZWINT, RAD51AP1, SGO1, E2F7, GINS4, ZNF518A, RCC1, MTF2, NUDT1, DTL, CKLF,
SMC4, DHFR, FANCD2, WDR76, CCNB1, H4C1, PPHLN1, TDG, LIG1, AURKB, ZDHHC20, CENPH, EWSR1, MCM6, CENPL, BRCA2, FOXM1, CEP55, STIL, ILF2, FANCB, NXT2, PPIH, MYB, PTPN7,
SMC2, ARHGAP19, BUB1, ZNF184, KIF23, BRIP1, CDC45, PTTG1, NASP, EZH2, PIMREG, RUMY2, KIF20B, DSCC1, ATAD2, H2BC9, CENPM, H3C8, KIF18B, UHRF1, SPDL1, STK32B, SKA3, CIP2A, MAD2L1,
DDIAS, DPPA4, NCAPD2, DGKA, ECT2, NCAPG, UBE2C, H4C4, SHCBP1, DEPDC1B, MND1, DEPDC1, RFC4, CCDC138, MCM10, SFR1, CENPE, VRK1, TDP1, THOC3, CENPA, RANBP1, INCENP, FRMD1, BIRC5,
H3C12, KIF14, KIF4A, TRAIP, CBX3, BUB1B, CDCA7L, PRR11, RAD21, CDC20, MELK, POC1A, BORA, KRT36, NSD2, CDCA8, TPX2, MCM4, GINS3, UBE2T, TRDJ1, REST, MCM7, YY1, MMS22L,
RAD51, ZNF92, RUMY4, ZBED4, HASPIN, CENPI, CDC6, PTBP3, HELLS, TTF2, TACC3, BUB3, DLGAP5, NFYA, GABPB1, GEN1, ADSS2, GINS1, FANCA, HAUS6, RUMY3, CENPF, SNRPD1, RNASEH2A, NUP50,
RRM2, CDCA7, HMMR, CDK1, ASF1B, BCL11B, KIF15, TOPBP1, KIF11, RACGAP1, PARPBP
